Drosophila flavomontana: curated Gene Ontology annotations
Source: UniProt-GOA
Evidence codes: ISS sequence or structural similarity

alcohol dehydrogenase (NAD+) activity (molecular function, GO:0004022)
- Adh (Alcohol dehydrogenase): enables, ISS
